Human enterovirus 70 (strain J670/71): curated Gene Ontology annotations
Source: UniProt-GOA
Evidence codes: ISS sequence or structural similarity

ribonucleoside triphosphate phosphatase activity (molecular function, GO:0017111)
- P32537 (Genome polyprotein): enables, ISS

positive stranded viral RNA replication (biological process, GO:0039690)
- P32537: involved in, ISS

symbiont-mediated activation of host autophagy (biological process, GO:0039520)
- P32537: involved in, ISS

symbiont-mediated suppression of host mRNA export from nucleus (biological process, GO:0039522)
- P32537: involved in, ISS

symbiont-mediated suppression of host translation initiation (biological process, GO:0039606)
- P32537: involved in, ISS

host cell cytoplasm (cellular component, GO:0030430)
- P32537: located in, ISS

host cell nucleus (cellular component, GO:0042025)
- P32537: located in, ISS
